microRNA set: PRDM11
Species: Homo sapiens
Database: miEAA, TransmiR Transcription factors precursor

microRNAs (71):
hsa-mir-3193, hsa-mir-6807, hsa-mir-6734, hsa-mir-4536-1, hsa-mir-6864, hsa-mir-1277, hsa-mir-6802, hsa-mir-4795, hsa-mir-3178, hsa-mir-6848, hsa-mir-3199-2, hsa-mir-1843, hsa-mir-1343, hsa-mir-4754, hsa-mir-4764, hsa-mir-922, hsa-mir-3658, hsa-mir-628, hsa-mir-2909, hsa-mir-6719, hsa-mir-4734, hsa-mir-6820, hsa-mir-6881, hsa-mir-3651, hsa-mir-4683,
hsa-mir-26a-2, hsa-mir-3610, hsa-mir-1296, hsa-mir-3150a, hsa-mir-2682, hsa-mir-3661, hsa-mir-26b, hsa-mir-6803, hsa-mir-139, hsa-mir-625, hsa-mir-3198-2, hsa-mir-10522, hsa-mir-941-1, hsa-mir-6865, hsa-mir-3188, hsa-mir-12127, hsa-mir-4534, hsa-mir-4323, hsa-mir-4453, hsa-mir-941-2, hsa-mir-577, hsa-mir-1289-1, hsa-mir-1294, hsa-mir-1233-2, hsa-mir-4536-2,
hsa-mir-548as, hsa-mir-10394, hsa-mir-3121, hsa-mir-1233-1, hsa-mir-4434, hsa-mir-92b, hsa-mir-941-5, hsa-mir-3942, hsa-mir-3140, hsa-mir-648, hsa-mir-137, hsa-mir-4633, hsa-mir-941-4, hsa-mir-941-3, hsa-mir-4499, hsa-mir-642a, hsa-mir-943, hsa-mir-3135a, hsa-mir-6804, hsa-mir-580, hsa-mir-4726
